peptidyl-tRNA hydrolase activity
Drosophila melanogaster, Gene Ontology annotations

Catalysis of the reaction: an N-acyl-L-alpha-aminoacyl-tRNA + H2O = an N-acyl-L-amino acid + a tRNA + H+.

Identifier: GO:0004045
Synonyms: aminoacyl-tRNA hydrolase reaction
Parent terms: is a carboxylic ester hydrolase activity; is a catalytic activity, acting on a tRNA
Aspect: molecular function
Evidence codes: IBA biological aspect of ancestor; IEA electronic annotation; ISS sequence or structural similarity

Genes annotated directly (4):
- CG1307 (uncharacterized protein): enables, IEA; IBA
- CG6094 (uncharacterized protein): enables, IEA; ISS; IBA
- CG17327 (uncharacterized protein): enables, IEA; IBA
- CG14903 (uncharacterized protein): enables, IEA
